Organism: Saccharomyces cerevisiae S288C
Source: Gene Ontology annotations
Aspect: molecular function
Evidence codes: EXP inferred from experiment; IDA direct assay; IEA electronic annotation; RCA reviewed computational analysis

Genes annotated directly (1):
- LYS1: enables, IDA PMID:17002315; EXP PMID:4287986; EXP PMID:4318475; IEA; 1 more

GO term: saccharopine dehydrogenase (NAD+, L-lysine-forming) activity
Catalysis of the reaction: L-saccharopine + H2O + NAD+ = 2-oxoglutarate + L-lysine + H+ + NADH.
Identifier: GO:0004754
Parent terms: is a saccharopine dehydrogenase activity
